Curated Gene Ontology annotations of one organism
Evidence codes: ISS sequence or structural similarity

L-lactate dehydrogenase (NAD+) activity (molecular function, GO:0004459)
- ldha (L-lactate dehydrogenase A chain): enables, ISS

Organism: Lindbergichthys nudifrons
